oligodendroglioma
Homo sapiens, Harmonizome dataset DISEASES Text-mining Gene-Disease Association Evidence Scores

A well-differentiated (WHO grade II), diffusely infiltrating neuroglial tumor, typically located in the cerebral hemispheres. It is composed predominantly of cells which morphologically resemble oligodendroglia. The neoplastic cells have rounded homogeneous nuclei and, on paraffin sections, a swollen, clear cytoplasm ('honeycomb' appearance). (Adapted from WHO.). A relatively slow-growing glioma that is derived from oligodendrocytes and tends to occur in the cerebral hemispheres, thalamus, or lateral ventricle. They may present at any age, but are most frequent in the third to fifth decades, with an earlier incidence peak in the first decade. Histologically, these tumors are encapsulated, relatively avascular, and tend to form cysts and microcalcifications. Neoplastic cells tend to have small round nuclei surrounded by unstained nuclei. The tumors may vary from well-differentiated to highly anaplastic forms. (From DeVita et al., Cancer: Principles and Practice of Oncology, 5th ed, p2052; Adams et al., Principles of Neurology, 6th ed, p655)|A well-differentiated (WHO grade II), diffusely infiltrating neuroglial tumor, typically located in the cerebral hemispheres. It is composed predominantly of cells which morphologically resemble oligodendroglia. The neoplastic cells have rounded homogeneous nuclei and, on paraffin sections, a swollen, clear cytoplasm ('honeycomb' appearance). (Adapted from WHO)|A well-differentiated (WHO grade II), diffusely infiltrating neuroglial tumor, typically located in the cerebral hemispheres. It is composed predominantly of cells which morphologically resemble oligodendroglia. The neoplastic cells have rounded homogeneous nuclei and, on paraffin sections, a swollen, clear cytoplasm ('honeycomb' appearance). (Adapted from WHO.)|A relatively slow-growing glioma that is derived from oligodendrocytes and tends to occur in the cerebral hemispheres, thalamus, or lateral ventricle. They may present at any age, but are most frequent in the third to fifth decades, with an earlier incidence peak in the first decade. Histologically, these tumors are encapsulated, relatively avascular, and tend to form cysts and microcalcifications. Neoplastic cells tend to have small round nuclei surrounded by unstained nuclei. The tumors may vary from well-differentiated to highly anaplastic forms (MeSH).|A well-differentiated (WHO grade II), diffusely infiltrating neuroglial tumor of adults, typically located in the cerebral hemispheres. It is composed predominantly of cells which morphologically resemble oligodendroglia. The neoplastic cells have rounded homogeneous nuclei and, on paraffin sections, a swollen, clear cytoplasm ('honeycomb' appearance). It generally recurs locally, with median post-operative survival times ranging from 3 to 5 years for patients with all histological grades. (Adapted from WHO.) (Experimental Factor Ontology, EFO_0000632)

Set type: disease
Association: gene-disease associations from automated text-mining of biomedical literature
Measurement: association by text-mining

Genes (249):
IDH1, OLIG2, SYP, FUBP1, GFAP, IDH2, CFH, TP53, ENO2, KLHL30, MGMT, ATP6V1E1, UGT8, ATAD2B, DNMT3B, LRIG2, OLIG1, RBFOX3, MXD4, PTEN, SLITRK3, CDKN2C, EGFR, AGO2, PARVG,
B3GAT1, NKX2-2, MIB1, CDKN2A, PPFIBP1, LRIG1, NOP53, EMP3, PBXIP1, TRIM8, SLITRK2, ID4, ZGPAT, COX8A, SLITRK4, SLITRK5, CITED4, BICRA, RND2, KIAA1549, NEURL1, RIMS2, ZNF296, MBP, PLA2G4C,
ATP8A1, PDGFB, SLITRK6, GRID2IP, IGFBP2, PDGFRA, EHD2, ABHD2, DLL3, SLC13A3, PLXNC1, ONECUT2, HRC, ERC2, NOTCH2NLA, C1QBP, MDM2, PTPRZ1, SPAG16, PLPP3, ASPA, MYT1L, HOXD1, RTN4, DBF4,
MOCS1, RPS9, CNOT1, PRKG2, CDK4, INA, FHOD1, PLEKHB1, CIC, DAAM2, FMNL2, SPOCK1, CHMP2A, CCDC26, LRIG3, BEX1, BEX2, PHLDB1, ATRX, FMNL1, IRX6, PNMA8A, MDM4, PDGFA, CAMTA1,
SWAP70, SOX10, CSNK1E, RBBP5, CAPG, MAL2, MOBP, NOTCH2, PTCRA, NES, DTX1, DIAPH2, UBA52, MSH6, PCNA, GALC, IRX3, GNAS, PTPRB, FOXJ2, DPYSL3, RAB11A, BMAL1, CASD1, ADAM19,
CRIPTO, POU2F1, DAAM1, RTEL1, ITGB4, FMN2, DIAPH1, TNFRSF9, MAP2, ACSS2, WNT6, QKI, TANK, MSI1, HOXD10, FGD1, CHRD, UBA1, AJAP1, GSTT1, GSTT4, CNP, NPAS2, SOX6, MELTF,
DFFA, TAB1, MELK, NF1, RICTOR, RPL11, RPL18, ABCA2, GLIS3, HRAS, RAP1GAP, COL14A1, LMO1, PMS2, ATAD2, GLI1, KCNJ3, DIRAS3, MRPL58, OPHN1, GPC1, SULF2, PDCD5, DFFB, METTL13,
PEG3, BTG2, SLC1A1, PLP1, PTCH2, MKI67, FABP7, FNDC3A, CD34, MAT2A, NCAN, GALE, PROM1, MLH1, CRY2, ITGB8, TJP2, CCND1, THEM5, LGALS3, RB1, IFIT1, SCRT1, IQGAP1, KLF10,
BCAN, ITGB6, DIO2, ACLY, SOX3, PPP1R15A, CD68, KCNN3, FABP3, GCLM, IFNB1, ITGB7, ADAM8, REST, CACNA1F, GREM1, RFX1, SOX1, GADD45G, SOX17, ELF3, SMAD5, CRYAB, CRY1, AIF1,
CLOCK, TNFRSF4, HSPA4, PTPRN2, MRI1, LIG1, SAR1A, POU5F1B, RAP2B, FMN1, MIR10B, RAB1B, CAMK2B, TP73, SPRY1, F8, ITGA2, HEY2, TNFRSF25, ARHGDIA, PMEL, ARF3, MX2, DPYD
